# negative regulation of autophagy (GO:0010507)

Organism: Drosophila melanogaster
Source: FlyEnrichr library GO Biological Process 2018
Set type: genes annotated to a Gene Ontology biological process

Genes (23):
Sec61beta, Pi3K92E, Raf, Ras85D, BI-1, InR, mTor, Nup44A, Sec61gamma, Smox, mask, Rheb, sesB, Sec61alpha, mio, Bruce, wcy, scny, CG12384, babo, Rubicon, daw, rl
